Organism: Mus musculus
Source: miEAA, miRWalk GO mature

microRNAs (12):
- mmu-miR-17-5p
- mmu-miR-223-3p
- mmu-miR-26a-5p
- mmu-miR-34b-5p
- mmu-miR-297a-5p
- mmu-miR-541-5p
- mmu-let-7b-5p
- mmu-miR-19b-3p
- mmu-miR-181a-5p
- mmu-miR-149-5p
- mmu-miR-122-5p
- mmu-miR-9-5p

microRNA set: GO0032420 stereocilium
